# glucose intolerance

Organism: Xenopus tropicalis
Source: Alliance of Genome Resources disease annotations
Evidence codes: IEA electronic annotation

A pathological state in which BLOOD GLUCOSE level is less than approximately 140 mg/100 ml of PLASMA at fasting, and above approximately 200 mg/100 ml plasma at 30-, 60-, or 90-minute during a GLUCOSE TOLERANCE TEST. This condition is seen frequently in DIABETES MELLITUS, but also occurs with other diseases and MALNUTRITION.

Associated genes (15):
- hnf1a (HNF1 homeobox A): implicated via orthology, IEA based on HNF1A (Hsa)
- prdx3 (peroxiredoxin 3): marker via orthology, IEA based on Prdx3 (Rno)
- pon2 (paraoxonase 2): implicated via orthology, IEA based on PON1 (Hsa)
- coq2 (coenzyme Q2 4-hydroxybenzoate polyprenyltransferase): marker via orthology, IEA based on Coq2 (Rno)
- pax6 (paired box 6): implicated via orthology, IEA based on PAX6 (Hsa)
- mhc2-daa (major histocompatibility complex, class II, DA alpha): implicated via orthology, IEA based on HLA-DQA1 (Hsa)
- neurog3 (neurogenin 3): implicated via orthology, IEA based on NEUROG3 (Hsa)
- wfs1 (Wolfram syndrome 1 (wolframin)): implicated via orthology, IEA based on Wfs1 (Rno)
- hspd1 (heat shock protein family D (Hsp60) member 1): implicated via orthology, IEA based on HSPD1 (Hsa)
- lepr (leptin receptor): implicated via orthology, IEA based on Lepr (Rno)
- adipor2 (adiponectin receptor 2): marker via orthology, IEA based on Adipor2 (Rno)
- ccl5 (chemokine (C-C motif) ligand 5): marker via orthology, IEA based on CCL5 (Hsa)
- XB5717875 (provisional ortholog of placenta associated 8): marker via orthology, IEA based on Plac8 (Rno)
- neurod1 (neuronal differentiation 1): implicated via orthology, IEA based on NEUROD1 (Hsa)
- lep (leptin): implicated via orthology, IEA based on Lep (Rno)

Identifier: DOID:10603
Synonyms: glucose intolerances; glucose malabsorption; impaired glucose tolerance; impaired glucose tolerances; malabsorption of glucose
Parent terms: is a hyperglycemia
